Organism: Arabidopsis thaliana
Source: Gene Ontology annotations
Aspect: biological process
Evidence codes: IBA biological aspect of ancestor; IEA electronic annotation

Genes annotated directly (2):
- AT1G10490 (GNAT acetyltransferase (DUF699)): involved in, IBA; IEA
- AT3G57940 (GNAT acetyltransferase (DUF699)): involved in, IBA; IEA

GO term: tRNA acetylation
The modification of tRNA structure by addition of an acetyl group to tRNA. An acetyl group is CH3CO-, derived from acetic [ethanoic] acid.
Identifier: GO:0051391
Parent terms: is a tRNA modification; is a RNA acetylation
